# collagen-activated signaling pathway

Organism: Rattus norvegicus
Source: Gene Ontology annotations
Aspect: biological process
Evidence codes: IEA electronic annotation; ISO sequence orthology

The series of molecular signals initiated by collagen binding to a cell surface receptor, and ending with the regulation of a downstream cellular process, e.g. transcription.

Genes annotated directly (7):
- Enpp1 (ectonucleotide pyrophosphatase/phosphodiesterase 1): involved in, ISO
- Ubash3b (ubiquitin associated and SH3 domain containing, B): acts upstream of or within, ISO
- Itga2 (integrin subunit alpha 2): involved in, IEA; ISO
- Jak2 (Janus kinase 2): involved in, IEA; ISO
- Gp6 (glycoprotein 6): acts upstream of or within, ISO
- Oscar (osteoclast associated Ig-like receptor): involved in, IEA
- Itga11 (integrin subunit alpha 11): involved in, ISO

Further genes annotated to more specific terms (10):
Col4a1, Syk, Col4a6, Col1a1, Ddr2, Tspan9, Col4a2, Ddr1, Col4a5, Col4a3

Identifier: GO:0038065
Synonyms: collagen-activated signalling pathway
Parent terms: is a cell surface receptor signaling pathway
Child terms with annotated genes: collagen-activated tyrosine kinase receptor signaling pathway (12)
